Organism: Homo sapiens
Source: miEAA, NPInter mature

microRNAs (2):
- hsa-miR-370-3p
- hsa-miR-186-3p

microRNA set: FOXM1
